Gene set: PMC9528698-NIHMS1835045-supplement-Supp Table 28 12.xlsx-TTN control-Gene TTN
Species: Homo sapiens
Database: Enrichr library Rummagene kinases
Study: PMC9528698
Set type: gene sets mined from supplementary tables of open-access papers
Resource: https://rummagene.com/

Genes (56):
- AFF3 (ALF transcription elongation factor 3)
- ANKS1A (ankyrin repeat and sterile alpha motif domain containing 1A)
- ARHGAP10 (Rho GTPase activating protein 10)
- ARL15 (ARF like GTPase 15)
- ATP10A (ATPase phospholipid transporting 10A (putative))
- ATP10D (ATPase phospholipid transporting 10D (putative))
- BICC1 (BicC family RNA binding protein 1)
- BMP2 (bone morphogenetic protein 2)
- CACNB1 (calcium voltage-gated channel auxiliary subunit beta 1)
- CARMIL1 (capping protein regulator and myosin 1 linker 1)
- CEP250 (centrosomal protein 250)
- CLMN (calmin)
- COL25A1 (collagen type XXV alpha 1 chain)
- CPM (carboxypeptidase M)
- CTDSPL (CTD small phosphatase like)
- DNAI4 (dynein axonemal intermediate chain 4)
- ELF1 (E74 like ETS transcription factor 1)
- FKBP5 (FKBP prolyl isomerase 5)
- FLT1 (fms related receptor tyrosine kinase 1)
- FN1 (fibronectin 1)
- FOXO1 (forkhead box O1)
- FOXO3 (forkhead box O3)
- HTR7 (5-hydroxytryptamine receptor 7)
- JADE1 (jade family PHD finger 1)
- KALRN (kalirin RhoGEF kinase)
- KCNAB1 (potassium voltage-gated channel subfamily A regulatory beta subunit 1)
- LAMA2 (laminin subunit alpha 2)
- LRRC17 (leucine rich repeat containing 17)
- MERTK (MER proto-oncogene, tyrosine kinase)
- MOB3B (MOB kinase activator 3B)
- MTSS1 (MTSS I-BAR domain containing 1)
- MYL2 (myosin light chain 2)
- NPPB (natriuretic peptide B)
- P2RY14 (purinergic receptor P2Y14)
- PER1 (period circadian regulator 1)
- PICALM (phosphatidylinositol binding clathrin assembly protein)
- PLD5 (phospholipase D family member 5)
- PLXDC2 (plexin domain containing 2)
- PTPN13 (protein tyrosine phosphatase non-receptor type 13)
- PTPN14 (protein tyrosine phosphatase non-receptor type 14)
- RAPGEF5 (Rap guanine nucleotide exchange factor 5)
- RCAN2 (regulator of calcineurin 2)
- RESF1 (retroelement silencing factor 1)
- SCN7A (sodium voltage-gated channel alpha subunit 7)
- SFMBT2 (Scm like with four mbt domains 2)
- SLC38A11 (solute carrier family 38 member 11)
- SLC38A2 (solute carrier family 38 member 2)
- SLC39A11 (solute carrier family 39 member 11)
- STAT4 (signal transducer and activator of transcription 4)
- STIM1 (stromal interaction molecule 1)
- TIPARP (TCDD inducible poly(ADP-ribose) polymerase)
- TMTC1 (transmembrane O-mannosyltransferase targeting cadherins 1)
- TOGARAM2 (TOG array regulator of axonemal microtubules 2)
- UPB1 (beta-ureidopropionase 1)
- WNK3 (WNK lysine deficient protein kinase 3)
- ZBTB16 (zinc finger and BTB domain containing 16)
